Organism: Xenopus laevis
Source: Gene Ontology annotations
Aspect: biological process
Evidence codes: IEA electronic annotation

Genes annotated directly: acts upstream of or within, IEA (6):
tm7sf2.L, dhcr7.S, dhcr7.L, lbr.S, sqle.L, sqle.S

Further genes annotated to more specific terms (6):
- mvd.L (mevalonate diphosphate decarboxylase L homeolog)
- lss.S (lanosterol synthase (2,3-oxidosqualene-lanosterol cyclase) S homeolog)
- pmvk.L (phosphomevalonate kinase L homeolog)
- nsdhl.S (NAD(P) dependent 3-beta-hydroxysteroid dehydrogenase NSDHL S homeolog)
- nsdhl.L (NAD(P) dependent 3-beta-hydroxysteroid dehydrogenase NSDHL L homeolog)
- insig2.L (insulin induced gene 2 L homeolog)

GO term: sterol biosynthetic process
The chemical reactions and pathways resulting in the formation of sterols, steroids with one or more hydroxyl groups and a hydrocarbon side-chain in the molecule.
Identifier: GO:0016126
Synonyms: sterol anabolism; sterol biosynthesis; sterol formation; sterol synthesis
Parent terms: is a steroid biosynthetic process; is a sterol metabolic process
Child terms with annotated genes: cholesterol biosynthetic process (10)
